Organism: Homo sapiens
Source: Enrichr library DisGeNET
Set type: genes associated with a disease
Resource: https://www.disgenet.org

Genes (16):
- ADORA2A (adenosine A2a receptor)
- APP (amyloid beta precursor protein)
- APRT (adenine phosphoribosyltransferase)
- ATIC (5-aminoimidazole-4-carboxamide ribonucleotide formyltransferase/IMP cyclohydrolase)
- CSF2 (colony stimulating factor 2)
- DRD5 (dopamine receptor D5)
- HPRT1 (hypoxanthine phosphoribosyltransferase 1)
- HTR1A (5-hydroxytryptamine receptor 1A)
- IL2 (interleukin 2)
- LAMC2 (laminin subunit gamma 2)
- MIR17 (microRNA 17)
- PDE10A (phosphodiesterase 10A)
- PRTFDC1 (phosphoribosyl transferase domain containing 1)
- RNASE1 (ribonuclease A family member 1, pancreatic)
- SPN (sialophorin)
- TH (tyrosine hydroxylase)

Set: Lesch-Nyhan Syndrome
